Organism: Candida parapsilosis CDC317
Source: Gene Ontology annotations
Aspect: biological process
Evidence codes: IEA electronic annotation

Genes annotated directly: acts upstream of or within, IEA (21):
CPAR2_403590, CPAR2_203110, MNT2, MNN23, MNN1, MNN12, OCH1, MNN15, STT3, MNT3, MNT4, DPM3, MNN2, ALG2, MNN24, KTR2, KTR4, OST1, MNN26, MNT1, KRE5

Further genes annotated to more specific terms (14):
ALG11, ALG5, ALG6, ALG7, CPAR2_100900.1, CPAR2_202050, CPAR2_601090, CWH41, DIE2, GDA1, PMT1, PMT4, PMT5, WBP1

GO term: glycoprotein biosynthetic process
The chemical reactions and pathways resulting in the formation of glycoproteins, a protein that contains covalently bound glycose (i.e. monosaccharide) residues; the glycose occurs most commonly as oligosaccharide or fairly small polysaccharide but occasionally as monosaccharide.
Identifier: GO:0009101
Synonyms: glycoprotein anabolism; glycoprotein biosynthesis; glycoprotein formation; glycoprotein synthesis
Parent terms: is a macromolecule biosynthetic process; is a glycoprotein metabolic process; is a carbohydrate derivative biosynthetic process
Child terms with annotated genes: protein N-linked glycosylation (12); N-glycan processing (1); protein O-linked glycosylation (2); cell wall glycoprotein biosynthetic process (3)
